# sodium:bicarbonate symporter activity

Organism: Bos taurus
Source: Gene Ontology annotations
Aspect: molecular function
Evidence codes: IBA biological aspect of ancestor; IDA direct assay; IEA electronic annotation; ISS sequence or structural similarity

Enables the transfer of a solute or solutes from one side of a membrane to the other according to the reaction: Na+(out) + HCO3-(out) = Na+(in) + HCO3-(in).

Genes annotated directly (6):
- SLC4A9 (solute carrier family 4 member 9): enables, IBA; IEA
- SLC4A4 (solute carrier family 4 member 4): enables, IDA PMID:11029313; IEA; ISS; IBA
- SLC4A10 (solute carrier family 4 member 10): enables, ISS; IBA
- SLC4A8 (solute carrier family 4 member 8): enables, IBA; IEA
- SLC4A7 (solute carrier family 4 member 7): enables, IBA
- SLC4A5 (solute carrier family 4 member 5): enables, IBA

Identifier: GO:0008510
Synonyms: sodium:hydrogencarbonate symporter activity
Parent terms: is a solute:sodium symporter activity; is a monoatomic cation:bicarbonate symporter activity
